Organism: Macaca mulatta
Source: Gene Ontology annotations
Aspect: molecular function
Evidence codes: IBA biological aspect of ancestor

Genes annotated directly (1):
- TBC1D7 (TBC1 domain family member 7): enables, IBA

GO term: TSC1-TSC2 complex binding
Binding to a TSC1-TSC2 complex.
Identifier: GO:0062078
Synonyms: tuberin sclerosis complex binding; tuberin-hamartin complex binding
Parent terms: is a protein-containing complex binding
